abnormal tectum morphology
Mus musculus, Mouse Genome Informatics, Mammalian Phenotype annotations of single-gene genotypes

any structural anomaly of the rostral part of the midbrain roof

Identifier: MP:0006104
Parent terms: is a abnormal midbrain roof plate morphology
Child terms with annotated genes: abnormal corpora quadrigemina morphology (36); small tectum (2); absent tectum (1); enlarged tectum (2)

Genes whose perturbation gives this phenotype (4):
- Tal2 (T cell acute lymphocytic leukemia 2): Tal2<tm1Thr>/Tal2<tm1Thr> PMID:11071772
- Lmx1b (LIM homeobox transcription factor 1 beta): Lmx1b<tm1Rjo>/Lmx1b<tm1Rjo> PMID:17166916
- Fkrp (fukutin related protein): Fkrp<tm1Scbr>/? PMID:26306834
- Mid1 (midline 1): Mid1<tm1Mero>/Y PMID:20181585

Further genes annotated to more specific terms (32):
Ap3b1, Cd247, Chrnb2, Dyrk1a, En1, En2, Fgf17, Fgf8, Fgfr1, Foxb1, Gbx2, Gli3, Ireb2, Kat6b, Kcnq2, Lrp6, Magee2, Ngfr, Otx1, Otx2, Pax2, Pax5, Pdzd8, Pomgnt1, Pou4f2,
Strbp, Suz12, Tenm2, Tfap2d, Unc5c, Vac14, Wnt1
